GO term: defense response to virus
Species: Sus scrofa
Database: Gene Ontology annotations
Description: Reactions triggered in response to the presence of a virus that act to protect the cell or organism.
Identifier: GO:0051607
Synonyms: antiviral response; defence response to virus; defense response to viruses
Parent terms: is a defense response; is a response to virus
Child terms with annotated genes: suppression of viral release by host (14); antiviral innate immune response (72)
Aspect: biological process
Evidence codes: IBA biological aspect of ancestor; IDA direct assay; IEA electronic annotation; IMP mutant phenotype; ISS sequence or structural similarity

Genes annotated directly (8):
- IRF3 (interferon regulatory factor 3): involved in, IEA; ISS
- SFTPD (surfactant protein D): involved in, ISS
- ISG20 (interferon stimulated exonuclease gene 20): involved in, IBA; IEA; ISS
- MYD88 (MYD88 innate immune signal transduction adaptor): involved in, IEA; ISS
- STING1 (stimulator of interferon response cGAMP interactor 1): involved in, ISS; IBA; IEA
- OAS1 (2'-5'-oligoadenylate synthetase 1): involved in, IDA in interaction with taxon 10310 PMID:20844035; IDA in interaction with taxon 11276 PMID:20844035; IDA in interaction with taxon 12104 PMID:20844035; IEA
- MX1 (MX dynamin like GTPase 1): involved in, IMP PMID:20167191; IBA; IEA
- RSAD2 (radical S-adenosyl methionine domain containing 2): involved in, IEA; IBA; ISS

Genes annotated directly: involved in, IEA (47):
- IL6 (interleukin 6)
- MAP3K14 (mitogen-activated protein kinase kinase kinase 14)
- IRF5 (interferon regulatory factor 5)
- SETD2 (SET domain containing 2, histone lysine methyltransferase)
- PLSCR1 (phospholipid scramblase 1)
- NDUFAF4 (NADH:ubiquinone oxidoreductase complex assembly factor 4)
- PLA2G10
- HYAL2 (hyaluronidase 2)
- IFIT5 (interferon induced protein with tetratricopeptide repeats 5)
- RNASE6 (ribonuclease A family member 6)
- DDIT4 (DNA damage inducible transcript 4)
- DHX15 (DEAH-box helicase 15)
- IFNAR2 (interferon alpha and beta receptor subunit 2)
- NLRP6 (NLR family pyrin domain containing 6)
- NCBP1 (nuclear cap binding protein subunit 1)
- BNIP3L (BCL2 interacting protein 3 like)
- IFIH1 (interferon induced with helicase C domain 1)
- TRIM56 (tripartite motif containing 56)
- TLR2 (toll like receptor 2)
- OPRK1 (opioid receptor kappa 1)
- IRF7 (interferon regulatory factor 7)
- NCBP3 (nuclear cap binding subunit 3)
- SHFL (shiftless antiviral inhibitor of ribosomal frameshifting)
- NFKBIZ (NFKB inhibitor zeta)
- MLKL (mixed lineage kinase domain like pseudokinase)
- I3LAM0
- LIMK2 (LIM domain kinase 2)
- RIPK3 (receptor interacting serine/threonine kinase 3)
- ZBP1 (Z-DNA binding protein 1)
- AZU1 (azurocidin 1)
- BNIP3 (BCL2 interacting protein 3)
- TRIM27 (tripartite motif containing 27)
- ZNFX1 (zinc finger NFX1-type containing 1)
- BPIFA1 (BPI fold containing family A member 1)
- TICAM1 (TIR domain containing adaptor molecule 1)
- RIGI (RNA sensor RIG-I)
- TLR3 (toll like receptor 3)
- CD207 (CD207 molecule)
- IFI44L (interferon induced protein 44 like)
- KDSR (3-ketodihydrosphingosine reductase)
- IFI6 (interferon alpha inducible protein 6)
- NLRC5 (NLR family CARD domain containing 5)
- MAVS (mitochondrial antiviral signaling protein)
- USP27X (ubiquitin specific peptidase 27 X-linked)
- GBP5 (guanylate binding protein 5)
- TRIM41 (tripartite motif containing 41)
- TRIM25 (tripartite motif containing 25)

Genes annotated directly: involved in, IBA; IEA (9):
- SAMHD1 (SAM and HD domain containing deoxynucleoside triphosphate triphosphohydrolase 1)
- ISG15 (ISG15 ubiquitin like modifier)
- DDX56 (DEAD-box helicase 56)
- ZCCHC3 (zinc finger CCHC-type containing 3)
- PRF1 (perforin 1)
- MX2 (MX dynamin like GTPase 2)
- TLR8 (toll like receptor 8)
- RNASEL (ribonuclease L)
- TLR7 (toll like receptor 7)

Genes annotated directly: involved in, IBA (11):
- DDX60 (DExD/H-box helicase 60)
- LOC102161418 (uncharacterized LOC102161418)
- TLR9 (toll like receptor 9)
- A0A287A3I4
- LOC100519082 (interferon-induced transmembrane protein 1)
- A0A5G2QA15
- AICDA (activation induced cytidine deaminase)
- LOC100626247 (interferon-induced transmembrane protein 1-like)
- A0A8D1IP51
- IFITM1 (interferon-induced transmembrane protein 1)
- LOC100625890 (schlafen family member 11)

Genes annotated directly: involved in, IEA; IBA (4):
LOC102161030 IL28B BST2 IL29

Genes annotated directly: involved in, ISS; IEA (6):
CGAS F2RL1 IFNE IRF1 STAT1 STAT2

Further genes annotated to more specific terms (63):
USP20, DHX58, KAT2A, SMARCA5, DUOX1, DUS2, HERC5, UBE2W, MID2, NCK1, USP7, MORC3, TRIM7, PHB1, PBLD, MBL2, TRIM6, OTUD4, MARCHF2, ZDHHC1, TRIM32, TRIM10, TRIM59, SYK, TRIM11,
USP18, TRIM14, IFIT2, NMBR, TBK1, PDE12, DHX35, TNF, DHX16, CLPB, OASL, TRIM13, TRIM35, TMEM120A, RNF135, TRIM62, OAS2, TRIM21, AKAP1, TRIM8, TRIM17, USP44, SENP7, NMB, IFIT3,
UAP1, TRIM28, TRIM65, RELA, PML, PRKRA, TRIM26, ATAD3A, SERINC5, ZDHHC11, TRIM15, TRAF6, UBL7
